Organism: Mus musculus
Source: miEAA, miRTarBase mature

microRNAs (2):
- mmu-miR-3087-3p
- mmu-miR-19b-3p

microRNA set: Fam20b
